Relations of Homo sapiens PLK3 in curated interaction databases, through Pathway Commons

PLK3 interacts with AIP (IntAct/BioGRID) [PMID 32707033]; AURKA (BioGRID) [PMID 15190214]; BCL2L1 (BioGRID) [PMID 22617334]; BUB1B (BioGRID) [PMID 15190214]; CDC25C (BioGRID/HPRD) [PMID 10557092, 11551930, 14968113]; CENPU (BioGRID) [PMID 19597481]; CHEK2 (BioGRID/HPRD) [PMID 12242661, 12548019, 16481012]; CIB1 (BioGRID/HPRD) [PMID 10523297, 11039900]; DDX39A (BioGRID) [PMID 32393512]; HIF1A (BioGRID) [PMID 20889502, 28515325]; LARP1 (IntAct/BioGRID) [PMID 32707033]; LARP4 (IntAct/BioGRID) [PMID 32707033]; LSM5 (IntAct/BioGRID) [PMID 32296183]; MAP2K1 (HPRD) [PMID 15021912]; MAPK1 (HPRD) [PMID 15021912]; MFF (IntAct/BioGRID) [PMID 32296183]; MKI67 (IntAct/BioGRID) [PMID 32707033]; MOV10 (IntAct/BioGRID) [PMID 32707033]; MRTO4 (IntAct/BioGRID) [PMID 32707033]; PLK1 (BioGRID) [PMID 12548019]; POU2F1 (IntAct/BioGRID) [PMID 25416956]; PPM1A (BioGRID) [PMID 12548019]; PRNP (IntAct/BioGRID) [PMID 18482256]; PTPRC (BioGRID) [PMID 11551930]; PURA (IntAct/BioGRID) [PMID 32707033].
PLK3 interacts with RAD52 (IntAct/BioGRID) [PMID 32296183]; RNF141 (IntAct/BioGRID) [PMID 32296183]; RRM2 (BioGRID) [PMID 12548019]; SIAH2 (BioGRID) [PMID 28515325]; SLX4 (BioGRID) [PMID 12548019]; SNCA (BioGRID) [PMID 19889641]; SNCB (BioGRID) [PMID 19889641]; SRPK1 (IntAct/BioGRID) [PMID 32707033]; TNS2 (BioGRID) [PMID 12548019]; TOP2A (IntAct/BioGRID) [PMID 32707033]; TOP3B (BioGRID) [PMID 35748872]; TP53 (BioGRID/HPRD) [PMID 11551930, 12242661]; TRIP13 (IntAct/BioGRID/HPRD) [PMID 16189514]; TRMT61A (IntAct/BioGRID) [PMID 32707033]; VRK1 (IntAct/HPRD) [PMID 19103756].